GO term: actomyosin contractile ring
Species: Aspergillus nidulans FGSC A4
Database: Gene Ontology annotations
Description: A cytoskeletal structure composed of actin filaments and myosin that forms beneath the plasma membrane of many cells, including animal cells and yeast cells, in a plane perpendicular to the axis of the spindle, i.e. the cell division plane. In animal cells, the contractile ring is located at the cleavage furrow. In budding fungal cells, e.g. mitotic S. cerevisiae cells, the contractile ring forms at the mother-bud neck before mitosis.
Identifier: GO:0005826
Synonyms: CAR; contractile actomyosin ring
Parent terms: is a contractile ring; part of cortical actin cytoskeleton; part of cell division site
Child terms with annotated genes: mitotic actomyosin contractile ring (13)
Aspect: cellular component
Evidence codes: IBA biological aspect of ancestor; IDA direct assay

Genes annotated directly (2):
- ANIA_05686 (tropomyosin tpmA): is active in, IBA | located in, IDA PMID:15155805
- ANIA_07707 (alpha-actinin, sarcomeric (f-actin cross linking protein)): is active in, IBA

Further genes annotated to more specific terms (11):
- acnA
- ANIA_03815 (protein spaA)
- ANIA_04085 (protein phosphatase 2A structural subunit TPD3)
- ANIA_04706 (type II myosin)
- ANIA_04963 (formin-binding protein HOF1)
- ANIA_06341 (coronin)
- ANIA_06732 (putative cytokinesis EF-hand protein Cdc4)
- ANIA_08751 (serine/threonine-protein kinase sidB)
- ANIA_09463 (putative Ras GTPase activating protein)
- cdcA (phosphoprotein phosphatase CDC14)
- sepA
